# folic acid transmembrane transporter activity

Organism: Canis lupus familiaris
Source: Gene Ontology annotations
Aspect: molecular function
Evidence codes: IEA electronic annotation; ISS sequence or structural similarity

Enables the transfer of folic acid (pteroylglutamic acid) from one side of a membrane to the other. Folic acid is widely distributed as a member of the vitamin B complex and is essential for the synthesis of purine and pyrimidines.

Genes annotated directly (1):
- SLC46A1 (solute carrier family 46 member 1): enables, IEA

Shown not to apply (1):
- PDPN (podoplanin): enables, ISS

Further genes annotated to more specific terms (1):
SLC19A1

Identifier: GO:0008517
Synonyms: folate transmembrane transporter activity; folate transporter activity; vitamin B9 transporter activity; vitamin M transporter activity
Parent terms: is a dicarboxylic acid transmembrane transporter activity; is a modified amino acid transmembrane transporter activity; is a vitamin transmembrane transporter activity
Child terms with annotated genes: folate:monoatomic anion antiporter activity (1); folic acid:proton symporter activity (1)
